# GOMF_ADP_RIBOSE_DIPHOSPHATASE_ACTIVITY

Organism: Mus musculus
Source: MSigDB 2026.2.Mm, GO molecular function

ADP-ribose diphosphatase activity

Members (5):
Adprm, Nudt14, Nudt5, Nudt6, Nudt9

Exact source: GO:0047631
